Disease: bullous congenital ichthyosiform erythroderma
Species: Mus musculus
Database: Rat Genome Database disease ontology annotations
Description: An ichthyosis characterized by congenital erythema and widespread skin blistering, blisters develop into gray hyperkeratoses with a lichenified appearance, and that has material basis in heterozygous mutation in the KRT2 gene on chromosome 12q13.
Identifier: DOID:0060877
Synonyms: bullous type ichthyosis; bullous type ichthyosis of Siemens; bullous type of ichthyosis; IBS; ichthyosis bullosa of Siemens; Siemens ichthyosis bullosa
Parent terms: is a autosomal dominant disease; is a ichthyosis; is a Genetic Skin Diseases
Evidence codes: IAGP association of genotype and phenotype; ISO sequence orthology

Genes annotated directly (2):
- Krt1 (keratin 1): ISO from ClinVar PMID:16361731
- Krt2 (keratin 2): IAGP from MouseDO; ISO from CTD; ISO from OMIM; 1 more
